# Coffin-Siris syndrome

Organism: Drosophila melanogaster
Source: Alliance of Genome Resources disease annotations
Evidence codes: IEA electronic annotation

An autosomal dominant intellectual developmental disorder that is characterized by mental retardation associated with coarse facial features, hypertrichosis, sparse scalp hair, and hypoplastic or absent fifth fingernails or toenails.

Associated genes (6):
- Bap60 (Brahma associated protein 60kD): implicated, CEA (P{TRiP.HMS00507}unspecified) PMID:30923190; CEA (P{TRiP.HMS00909}unspecified) PMID:30923190; CEA (P{TRiP.HMS00507}unspecified) PMID:30879640; 1 more
- Bicra (BRD4 interacting chromatin remodeling complex associated protein): implicated, CEC (Mi{ET1}Bicra<MB00611>) PMID:34974109; CEC (P{NIG.11873R}unspecified) PMID:34974109; CEC (P{TRiP.HMS02539}unspecified) PMID:34974109
- e(y)3 (enhancer of yellow 3): implicated, CEA (P{KK112108}unspecified) PMID:30923190; CEA (P{TRiP.HMS00337}unspecified) PMID:30923190
- mor (moira): implicated, CEA (P{KK102003}unspecified) PMID:30923190
- osa (osa): implicated via orthology, IEA based on ARID1B (Hsa), Arid1a (Mmu)
- Sox14 (Sox box protein 14): implicated via orthology, IEA based on sox11a (Dre)

Further genes annotated to more specific terms (5):
Bap111, Bap170, brm, d4, Snr1

Identifier: DOID:1925
Synonyms: Coffin Siris/intellectual disability; CSS; dwarfism-onychodysplasia; fifth digit syndrome; short stature-onychodysplasia
Parent terms: is a autosomal dominant intellectual developmental disorder; is a syndrome; is a hypertrichosis; is a Facies; is a Congenital Hand Deformities; is a Micrognathism; is a Multiple Abnormalities
Child terms with annotated genes: Coffin-Siris syndrome 1 (1); Coffin-Siris syndrome 2 (1); Coffin-Siris syndrome 3 (1); Coffin-Siris syndrome 4 (1); Coffin-Siris syndrome 9 (1); Coffin-Siris syndrome 6 (1); Coffin-Siris syndrome 8 (1); Coffin-Siris syndrome 5 (1); Coffin-Siris syndrome 7 (1); Coffin-Siris syndrome 12 (1); Coffin-Siris syndrome 10 (1); Coffin-Siris syndrome 11 (1)
